Protein_ZFP42_17093407
Homo sapiens, Harmonizome dataset ESCAPE Omics Signatures of Genes and Proteins for Stem Cells

Study: PMID:17093407
Set type: PubMedID
Association: gene-PubMedID associations by PubMedID of publication reporting gene signature
Measurement: association by data aggregation

Genes (12):
SMARCC1, DPF2, TRIM28, RNF2, WAPL, YY1, WDR18, PRMT1, RAI14, SMARCAD1, POU5F1, NACC1
